# inositol monophosphate 1-phosphatase activity

Organism: Saccharomyces cerevisiae S288C
Source: Gene Ontology annotations
Aspect: molecular function
Evidence codes: IBA biological aspect of ancestor; IDA direct assay; IEA electronic annotation; IGI genetic interaction; IMP mutant phenotype; ISA sequence alignment; RCA reviewed computational analysis

Catalysis of the reaction: 1D-myo-inositol 1-phosphate + H2O = myo-inositol + phosphate.

Genes annotated directly (2):
- INM2 (inositol monophosphate 1-phosphatase INM2): enables, IDA PMID:10096091; IGI with INM1 PMID:12593845; IMP PMID:12593845; IBA; 3 more
- INM1 (inositol monophosphate 1-phosphatase INM1): enables, IDA PMID:10096091; IGI with INM2 PMID:12593845; IBA; IEA; 1 more

Identifier: GO:0008934
Parent terms: is a inositol monophosphate phosphatase activity
